# peroxisome biogenesis disorder 2B

Organism: Homo sapiens
Source: Alliance of Genome Resources disease annotations
Evidence codes: IAGP association of genotype and phenotype

A peroxisomal biogenesis disorder that has material basis in homozygous mutation in the PEX5 gene on chromosome 12p13.3.

Associated genes (1):
- PEX5 (peroxisomal biogenesis factor 5): implicated, IAGP

Identifier: DOID:0080622
Synonyms: PBD2B
Parent terms: is a autosomal recessive disease; is a peroxisomal biogenesis disorder; is a adrenoleukodystrophy
